Gene list: GOBP_POSTSYNAPTIC_ACTIN_CYTOSKELETON_ORGANIZATION
Species: Mus musculus
Database: MSigDB 2026.2.Mm, GO biological process
Description: postsynaptic actin cytoskeleton organization
Exact source: GO:0098974

Members (29):
- Abi2 (abl interactor 2)
- Actb (actin, beta)
- Actbl2 (actin, beta-like 2)
- Acte1 (actin, epsilon 1)
- Actg1 (actin, gamma, cytoplasmic 1)
- Actn2 (actinin alpha 2)
- Actn4 (actinin alpha 4)
- Actr3 (ARP3 actin-related protein 3)
- Adgrb1 (adhesion G protein-coupled receptor B1)
- Arf1 (ARF GTPase 1)
- Arhgef7 (Rho guanine nucleotide exchange factor)
- Camk2b (calcium/calmodulin-dependent protein kinase II, beta)
- Cpne6 (copine VI)
- Dbn1 (drebrin 1)
- Dbnl (drebrin-like)
- Ezr (ezrin)
- Farp1 (FERM, ARH/RhoGEF and pleckstrin domain protein 1)
- Frmpd4 (FERM and PDZ domain containing 4)
- Myh10 (myosin, heavy polypeptide 10, non-muscle)
- Nos1ap (nitric oxide synthase 1 (neuronal) adaptor protein)
- Ppp1r9a (protein phosphatase 1, regulatory subunit 9A)
- Rac1 (Rac family small GTPase 1)
- Rac3 (Rac family small GTPase 3)
- Rock2 (Rho-associated coiled-coil containing protein kinase 2)
- Sh3gl2 (SH3-domain GRB2-like 2)
- Sipa1l1 (signal-induced proliferation-associated 1 like 1)
- Srcin1 (SRC kinase signaling inhibitor 1)
- Wasf2 (WASP family, member 2)
- Wasl (WASP like actin nucleation promoting factor)
